Organism: Homo sapiens
Source: ChEA3, ARCHS4 co-expression library
Content: the 300 genes whose expression follows the factor's most closely across public RNA-seq samples

Co-expressed genes (300):
ONECUT2, CFTR, ANXA4, MAB21L2, POU2F2, SLC4A4, NR5A2, SLC38A3, SERPINA5, MAP6, UNCX, MEX3A, STMN2, GPC2, F2, SLC17A4, CLDN1, SERPINA4, F11, FAM169BP, VTN, ITIH2, PAH, TAC4, GJB1,
FOXI2, F7, NEFM, SERPIND1, RBP1, ARL10, NEFL, MAP1B, SERPINA1, PROC, ELAVL4, ASGR2, AMBP, G6PC1, SHISAL2A, SERPINF2, HRG, SPATA2P1, SHC2, ASGR1, C5, CYP3A5, DCC, ITIH1, ALB,
AGXT, DNAJC22, ITIH3, SERPING1, ABCC6, KIF5C, ABCB11, INA, HPN, ISLR2, CFI, APOC4-APOC2, FBXL2, TUBA1A, SERPINA3, CPB2, RPS6KL1, MAT1A, EXOC3L4, HABP2, PLG, GDAP1L1, MVK, RAB6A, KASH5,
A1CF, APOH, ABCG8, SLC2A2, FAM27D1, C3, KNG1, FGL1, PHF21B, BAAT, NRN1, POU6F2, C6, CFB, F12, ACSM2A, ANGPTL3, ONECUT3, GATM, SERPINA11, F5, DCDC2, HYAL1, NLRP11, ACSM2B,
CYP4A11, HGD, BHMT2, ITIH4, CPN2, C8B, ELAVL3, APCS, DLGAP3, NXPH4, CYP3A7, FGFR4, HNF4A, MST1, SEMA4G, TF, FTCD, SERPINC1, RASEF, C8A, NHLH1, STMN4, ADH6, HSD17B2, FMO5,
TMEM170B, RSPO3, NIPSNAP1, NR1H4, A1BG, TLX3, DPYS, F13B, XKR4, SLCO1B1, CYP2C9, CRMP1, CELF5, F9, MBL2, PIK3C2G, TAT, HLA-V, MAB21L3, MC2R, AGT, CFHR1, ZFHX2, CYP2C8, TCAF1,
CYP4A22, TUBB2B, ORM2, TTC7B, ZNF585B, GNMT, AHSG, RIC8B, AFM, TMPRSS6, HPX, GCKR, ANG, FAM180B, LHX5, ELFN1, RBPJL, ERICH5, MARCHF3, ADH4, ACADSB, SERPINA10, DDAH2, INHBC, CACFD1,
AKAP7, ETFB, MROH7, SLC22A7, C8G, KLHL35, PON1, GAP43, CFHR4, C2, GTF2IP1, ANKLE1, DIP2C-AS1, TFR2, AP3S1, FETUB, GABRB2, TREML2, ZFHX4, GALNT8, PKHD1, MTND4P20, SYT5, ALDH3A2, NCAM1,
GRM2, BARHL2, MMP7, PRODH2, BCRP5, PCBP4, APOC1, MYO16, ZCCHC12, RPL23AP60, CNIH2, FGA, MYT1, OTC, FSIP2, VAT1L, GNG3, TMEM35A, ZNF444P1, CLDN10, GSG1L, APOB, DPYSL5, MED31, TAGLN3,
CYP8B1, LEMD1, NR0B2, CFHR3, SLC27A5, CCDC184, ZNF382, GYS2, HAO1, PBX1, ATXN3, SARDH, DRC5, PGLYRP2, MASP2, C9, RDH16, SLC13A5, RUNDC3B, CYP2D6, MYLK3, NEDD4, C4BPA, SLC30A10, SLC22A9,
OR2I1, ARG1, TDO2, TTPA, CP, CYP2E1, EPB41L4A, FGG, RBP4, DEFB1, ADH1A, FPGT-TNNI3K, CYP2B6, TTLL7, BHMT, AOX1, ARK2C, SLC2A11, APOM, GLTPD2, MLXIPL, CFHR2, PPP1R1C, LHX9, RGN,
KALRN, ADAMTSL3, PIPOX, CPN1, SLC17A6, PALM3, LIPC, AKR1C4, SANBR, OR10J6P, NOVA2, UCHL1, TUBB3, SORBS2, SMLR1, MST1P2, SLC17A2, TM4SF5, NANOS3, HSD17B6, WDR72, ZNF608, GP2, HNF1B, KLB

Transcription factor: ONECUT1 (one cut homeobox 1)
